FYPO:0010108
Schizosaccharomyces pombe, PomBase single-locus phenotype annotations

Identifier: FYPO:0010108

Genes whose perturbation gives this phenotype (1):
- raf1 (CLRC ubiquitin ligase complex WD repeat subunit Raf1/Dos1): raf1delta (deletion, Chromatin immunoprecipitation experiment) PMID:41501458
